Organism: Macaca mulatta
Source: Gene Ontology annotations
Aspect: biological process
Evidence codes: IEA electronic annotation

Genes annotated directly (1):
- ECE1 (endothelin converting enzyme 1): involved in, IEA

GO term: calcitonin catabolic process
The chemical reactions and pathways resulting in the breakdown of the peptide calcitonin.
Identifier: GO:0010816
Parent terms: is a hormone catabolic process
